AHSG (Homo sapiens): relations recorded in curated interaction databases

AHSG interacts with ABI2 (BIND) [PMID 12463424]; ABL1 (IntAct) [PMID 17474147]; ACE2 (BioGRID) [PMID 36057605]; ADGRG2 (HPRD) [PMID 15174051]; ADRA1B (HPRD) [PMID 15174051]; AGA (HPRD) [PMID 15174051]; AKT1 (IntAct) [PMID 18230642, 18624398]; ALB (IntAct/BioGRID/HPRD) [PMID 15174051]; AMPD3 (HPRD) [PMID 15174051]; AP1M1 (HPRD) [PMID 15174051]; AP4E1 (HPRD) [PMID 15174051]; APOA1 (HPRD) [PMID 15174051]; APOA2 (HPRD) [PMID 15174051]; APOA4 (HPRD) [PMID 15174051]; APOC1 (HPRD) [PMID 15174051]; APOC2 (HPRD) [PMID 15174051]; APOC3 (HPRD) [PMID 15174051]; APOE (HPRD) [PMID 15174051]; ARAF (BioGRID) [PMID 29777862]; ARL2 (BioGRID) [PMID 35844135]; ATF2 (IntAct/BioGRID) [PMID 22304920]; ATM (HPRD) [PMID 15174051]; BBC3 (HPRD) [PMID 15174051]; BUB1B (IntAct/BioGRID) [PMID 32707033]; CA8 (IntAct/BioGRID) [PMID 28514442].
AHSG interacts with CABLES1 (HPRD) [PMID 15174051]; CAMTA1 (HPRD) [PMID 15174051]; CANX (IntAct/BioGRID) [PMID 29568061]; CAT (IntAct/BioGRID) [PMID 29568061]; CAV2 (IntAct/BioGRID) [PMID 31980649]; CCAT1 (BioGRID) [PMID 34431227]; CCR1 (BioGRID) [PMID 33961781]; CDC42 (IntAct/BioGRID) [PMID 18230642, 18624398]; CDC45 (HPRD) [PMID 15174051]; CDCP1 (HPRD) [PMID 15174051]; CDK11A (IntAct/BioGRID) [PMID 32707033]; CDK5 (IntAct/BioGRID) [PMID 32707033]; CEP44 (HPRD) [PMID 15174051]; CFB (HPRD) [PMID 15174051]; CFD (HPRD) [PMID 15174051]; CFH (HPRD) [PMID 15174051]; CFTR (IntAct) [PMID 26618866, 31324722]; CHKB (HPRD) [PMID 15174051]; CLCA2 (HPRD) [PMID 15174051]; CLEC4D (BioGRID) [PMID 34709727]; CNOT1 (HPRD) [PMID 15174051]; COPB1 (BIND) [PMID 12463424]; CRB1 (HPRD) [PMID 15174051]; CROT (HPRD) [PMID 15174051]; CST3 (HPRD) [PMID 15174051].
AHSG interacts with CTSL (HPRD) [PMID 15174051]; DCD (HPRD) [PMID 15174051]; DCN (BioGRID/HPRD) [PMID 12071714]; DDR2 (IntAct/BioGRID) [PMID 35384245]; DDX31 (IntAct/BioGRID) [PMID 28514442]; DERL1 (HPRD) [PMID 15174051]; DGKG (HPRD) [PMID 15174051]; DICER1 (HPRD) [PMID 15174051]; DMD (HPRD) [PMID 15174051]; DPP4 (BioGRID) [PMID 34709727]; DUSP4 (IntAct/BioGRID) [PMID 31980649]; ECT2 (BioGRID) [PMID 31586073]; EGFR (BioGRID) [PMID 28065597]; EPHA4 (IntAct/BioGRID) [PMID 35384245]; EPHA6 (IntAct/BioGRID) [PMID 35384245]; ESF1 (BIND) [PMID 12463424]; ESR2 (BioGRID) [PMID 29509190]; EZH2 (BioGRID) [PMID 36517590]; F2 (HPRD) [PMID 15174051]; F7 (HPRD) [PMID 15174051]; FAM20C (IntAct) [PMID 26091039]; FANCD2 (BioGRID) [PMID 31180492]; FBL (IntAct/BioGRID) [PMID 29568061]; FBXO2 (BioGRID/HPRD) [PMID 12140560, 17116465]; FBXW7 (BioGRID) [PMID 29475832].
AHSG interacts with FGA (HPRD) [PMID 15174051]; FN1 (HPRD) [PMID 15174051]; FOLR1 (BioGRID) [PMID 34185411]; FOXO1 (BioGRID) [PMID 36964488]; FURIN (BioGRID) [PMID 34709727]; FYN (IntAct/BioGRID) [PMID 31980649]; GABBR1 (HPRD) [PMID 15174051]; GARIN5B (HPRD) [PMID 15174051]; GCN1 (HPRD) [PMID 15174051]; GDPD1 (IntAct/BioGRID) [PMID 26186194, 28514442, 33961781]; GFAP (HPRD) [PMID 15174051]; GJC2 (HPRD) [PMID 15174051]; GNG8 (BioGRID) [PMID 33961781]; GRAP2 (HPRD) [PMID 15174051]; GRB2 (IntAct/BioGRID) [PMID 18230642, 18624398]; GSK3B (IntAct/BioGRID) [PMID 32707033]; GSN (HPRD) [PMID 15174051]; H3C1 (IntAct/BioGRID) [PMID 29568061]; H3C10 (IntAct/BioGRID) [PMID 29568061]; H3C11 (IntAct/BioGRID) [PMID 29568061]; H3C12 (IntAct/BioGRID) [PMID 29568061]; H3C2 (IntAct/BioGRID) [PMID 29568061]; H3C3 (IntAct/BioGRID) [PMID 29568061]; H3C4 (IntAct/BioGRID) [PMID 29568061]; H3C6 (IntAct/BioGRID) [PMID 29568061].
AHSG interacts with H3C7 (IntAct/BioGRID) [PMID 29568061]; H3C8 (IntAct/BioGRID) [PMID 29568061]; HLA-DPB1 (BioGRID) [PMID 33961781]; HNF1A (BIND) [PMID 14988562]; HNF4A (BIND) [PMID 14988562]; HP (HPRD) [PMID 15174051]; HPX (HPRD) [PMID 15174051]; HSP90AA1 (BioGRID) [PMID 31273033]; IFITM1 (BioGRID) [PMID 34709727]; IGDCC4 (HPRD) [PMID 15174051]; IGHG1 (HPRD) [PMID 15174051]; IGKC (HPRD) [PMID 15174051]; INSR (BioGRID/HPRD) [PMID 7906861]; ITGA2 (HPRD) [PMID 15174051]; ITGB5 (HPRD) [PMID 15174051]; ITIH1 (HPRD) [PMID 15174051]; JARID2 (HPRD) [PMID 15174051]; KCNMA1 (HPRD) [PMID 15174051]; KCTD15 (BioGRID) [PMID 29665387]; KIF23 (BioGRID) [PMID 31586073]; KLK10 (BioGRID) [PMID 33961781]; KLK3 (HPRD) [PMID 15174051]; KRT1 (HPRD) [PMID 15174051]; KRT10 (HPRD) [PMID 15174051]; KRT13 (HPRD) [PMID 15174051].
AHSG interacts with KRT14 (HPRD) [PMID 15174051]; KRT16 (HPRD) [PMID 15174051]; KRT5 (HPRD) [PMID 15174051]; KRT6A (HPRD) [PMID 15174051]; KRT6B (HPRD) [PMID 15174051]; KRT9 (HPRD) [PMID 15174051]; LAMP1 (IntAct/BioGRID) [PMID 29568061]; LAT (HPRD) [PMID 15174051]; LDB3 (HPRD) [PMID 15174051]; LGALS3 (BioGRID) [PMID 33961781]; MALAT1 (BioGRID) [PMID 28973437]; MAPK6 (IntAct/BioGRID) [PMID 28514442, 33961781]; MAPT (IntAct) [PMID 32812023, 35063084]; MIA2 (HPRD) [PMID 15174051]; MYCN (BioGRID) [PMID 35013218]; MYL4 (HPRD) [PMID 15174051]; MYLK2 (IntAct/BioGRID) [PMID 31980649]; MYLK4 (IntAct/BioGRID) [PMID 32707033]; NCOA3 (HPRD) [PMID 15174051]; NEK4 (IntAct/BioGRID) [PMID 25798074]; NLRC4 (HPRD) [PMID 15174051]; NPHS1 (HPRD) [PMID 15174051]; OBSL1 (HPRD) [PMID 15174051]; OR2T6 (HPRD) [PMID 15174051]; OR3A2 (HPRD) [PMID 15174051].
AHSG interacts with OR8D2 (HPRD) [PMID 15174051]; PALB2 (HPRD) [PMID 15174051]; PCDH1 (HPRD) [PMID 15174051]; PCED1B (HPRD) [PMID 15174051]; PDE4B (HPRD) [PMID 15174051]; PDIA4 (BioGRID) [PMID 24981860]; PDPK1 (IntAct/BioGRID) [PMID 32707033]; PDZRN4 (HPRD) [PMID 15174051]; PEG3 (HPRD) [PMID 15174051]; PF4V1 (HPRD) [PMID 15174051]; PHF11 (BioGRID) [PMID 33961781]; PLA2G4F (HPRD) [PMID 15174051]; PLAG1 (HPRD) [PMID 15174051]; POTEF (IntAct/BioGRID) [PMID 26186194, 28514442, 33961781]; POU6F2 (HPRD) [PMID 15174051]; PPBP (HPRD) [PMID 15174051]; PPP2R2B (BioGRID) [PMID 33961781]; PPP5C (BioGRID) [PMID 22939629]; PRG4 (HPRD) [PMID 15174051]; PRKCZ (IntAct/BioGRID) [PMID 32707033]; PRKN (BioGRID) [PMID 32929329, 35256949, 35509820]; PRSS3 (HPRD) [PMID 15174051]; PSMA3 (BioGRID) [PMID 22079093]; QTRT2 (HPRD) [PMID 15174051]; RAB11A (IntAct/BioGRID) [PMID 29568061].
AHSG interacts with RAC3 (BioGRID) [PMID 31871319]; RANBP2 (HPRD) [PMID 15174051]; RANBP3 (HPRD) [PMID 15174051]; RANBP9 (BioGRID) [PMID 35833506]; RESF1 (HPRD) [PMID 15174051]; RHBDD1 (BioGRID) [PMID 33961781]; RHOH (BioGRID) [PMID 31871319]; RIPK4 (IntAct/BioGRID) [PMID 32707033]; RLF (HPRD) [PMID 15174051]; RND1 (BioGRID) [PMID 31871319]; RND2 (BioGRID) [PMID 31871319]; RNF8 (BioGRID) [PMID 35831895]; RPS6KA4 (IntAct/BioGRID) [PMID 32707033]; RRAS2 (HPRD) [PMID 11788587]; RYR2 (HPRD) [PMID 15174051]; SACS (HPRD) [PMID 15174051]; SCAF1 (HPRD) [PMID 15174051]; SCN5A (HPRD) [PMID 15174051]; SEC61B (HPRD) [PMID 15174051]; SEMA6C (HPRD) [PMID 15174051]; SERPING1 (HPRD) [PMID 15174051]; SETX (HPRD) [PMID 15174051]; SGO2 (HPRD) [PMID 15174051]; SH3BP5 (HPRD) [PMID 15174051]; SLA2 (HPRD) [PMID 15174051].
AHSG interacts with SLC1A5 (HPRD) [PMID 15174051]; SLC25A13 (HPRD) [PMID 15174051]; SLC9A8 (HPRD) [PMID 15174051]; SMAD3 (IntAct/BioGRID) [PMID 20360068]; SNX27 (IntAct/BioGRID) [PMID 28514442, 33961781]; SOD1 (IntAct/BioGRID) [PMID 29128334]; SORBS3 (HPRD) [PMID 15174051]; SOX2 (BioGRID) [PMID 34732716]; SPAST (HPRD) [PMID 15174051]; SPATA31A7 (HPRD) [PMID 15174051]; ST13 (HPRD) [PMID 15174051]; STRADA (IntAct/BioGRID) [PMID 32707033]; STYK1 (IntAct/BioGRID) [PMID 35384245]; SUMO2 (BioGRID) [PMID 24981860]; TEK (IntAct/BioGRID) [PMID 35384245]; THRAP3 (HPRD) [PMID 15174051]; TIAM1 (HPRD) [PMID 15174051]; TLN2 (HPRD) [PMID 15174051]; TMEM115 (HPRD) [PMID 15174051]; TNF (BioGRID) [PMID 27545878]; TOP3B (BioGRID) [PMID 34709727]; TRAPPC11 (HPRD) [PMID 15174051]; TRIM24 (IntAct/BioGRID) [PMID 24981860]; TSC22D1 (HPRD) [PMID 15174051]; TTN (HPRD) [PMID 15174051].
AHSG interacts with TTPAL (HPRD) [PMID 15174051]; TTR (HPRD) [PMID 15174051]; UBC (BIND) [PMID 12463424]; UBE2U (BioGRID) [PMID 33961781]; USP38 (IntAct/BioGRID) [PMID 26186194, 28514442, 33961781]; VKORC1 (BioGRID) [PMID 21103663]; ZNF232 (HPRD) [PMID 15174051]; ZNF292 (HPRD) [PMID 15174051].